Gene list: NELF complex
Species: Homo sapiens
Database: Enrichr library Jensen COMPARTMENTS
Set type: proteins located in a subcellular compartment
Resource: http://compartments.jensenlab.org/

Genes (101):
TCEA2, GPX3, ANOS1, CCNT1, CTCF, LHB, NOCT, PDLIM7, JAG2, SUPT5H, EGR1, TCEA1, FSHB, MST1R, PPM1G, PROK2, CCNK, PCF11, TCEA3, TAC3, NR0B1, NELFB, GTF2B, ZNF512, FOXC2,
AFF4, HEXIM2, BRD4, CTDP1, ERI2, CDK9, NELFE, DUSP1, NELFCD, CHD7, HSPA4, HAS2, GNRH1, MED23, SUPT6H, LEF1, SGSM3, PROKR2, SUPT4H1, IL17RD, NUCB1, CCNH, PLXNB2, SMYD3, TACR3,
FOS, SP3, HSP90AA1, MSMO1, NKRF, RN7SK, INTS11, ELL, FLRT3, RBM8A, AEN, NSMF, FGF17, CDK7, KISS1R, HEXIM1, KISS1, TFF1, MEPCE, SATB2, ESX1, FGF8, HTATSF1, CCNT2, XRN2,
SPRY4, ARC, PCSK1, CFAP20, TRH, GART, TRIM28, SEMA3A, FGFR1, SLBP, CTR9, LARP7, PDZK1, ELL2, CDK8, DUSP6, HS6ST1, MED26, ORC4, NR3C1, GNRHR, HESX1, CDK12, BASP1, CALHM6,
POLR2M
